GO term: inflammatory response to wounding
Species: Xenopus laevis
Database: Gene Ontology annotations
Description: The immediate defensive reaction by vertebrate tissue to injury caused by chemical or physical agents.
Identifier: GO:0090594
Parent terms: is a inflammatory response; is a response to wounding
Aspect: biological process
Evidence codes: IEA electronic annotation

Genes annotated directly (1):
- tlr3.L (toll like receptor 3 L homeolog): acts upstream of or within, IEA
